# aggressive periodontitis

Organism: Drosophila melanogaster
Source: Alliance of Genome Resources disease annotations
Evidence codes: IEA electronic annotation

A periodontitis that is characterized by rapid attachment loss and bone destruction in the presence of little local factors such as dental plaque and dental calculus resulting in inflammation and a loss of periodontium.

Associated genes (7):
- GstT3 (Glutathione S transferase T3): implicated via orthology, IEA based on GSTT1 (Hsa)
- GstT2 (Glutathione S transferase T2): implicated via orthology, IEA based on GSTT1 (Hsa)
- mfas (midline fasciclin): implicated via orthology, IEA based on Postn (Mmu)
- GstT1 (Glutathione S transferase T1): implicated via orthology, IEA based on GSTT1 (Hsa)
- GstT4 (Glutathione S transferase T4): implicated via orthology, IEA based on GSTT1 (Hsa)
- CG7768 (uncharacterized protein): marker via orthology, IEA based on PPIA (Hsa)
- Cyp1 (Cyclophilin 1): marker via orthology, IEA based on PPIA (Hsa)

Identifier: DOID:1474
Synonyms: circumpubertal periodontitis; early-onset periodontitis; JP; JPD; Juvenile Periodontitis; PPP
Parent terms: is a periodontitis
